Gene list: schizotypal personality disorder
Species: Homo sapiens
Database: Harmonizome dataset DISEASES Text-mining Gene-Disease Association Evidence Scores
Description: A personality disorder that involves a need for social isolation, anxiety in social situations, odd behavior and thinking, and often unconventional beliefs. (Human Disease Ontology, DOID_10646)
Set type: disease
Association: gene-disease associations from automated text-mining of biomedical literature
Measurement: association by text-mining

Genes (16):
- FLNA (filamin A)
- SULT4A1 (sulfotransferase family 4A member 1)
- ARHGAP32 (Rho GTPase activating protein 32)
- LBR (lamin B receptor)
- PSAT1 (phosphoserine aminotransferase 1)
- ZNF804A (zinc finger protein 804A)
- ARHGAP1 (Rho GTPase activating protein 1)
- COMT (catechol-O-methyltransferase)
- MRI1 (methylthioribose-1-phosphate isomerase 1)
- SRPX2 (sushi repeat containing protein X-linked 2)
- CACNA1C (calcium voltage-gated channel subunit alpha1 C)
- RXFP3 (relaxin family peptide receptor 3)
- NR1I2 (nuclear receptor subfamily 1 group I member 2)
- ELP1 (elongator acetyltransferase complex subunit 1)
- HTR1A (5-hydroxytryptamine receptor 1A)
- FMR1 (fragile X messenger ribonucleoprotein 1)
